GO term: ubiquitin recycling
Species: Candida albicans SC5314
Database: Gene Ontology annotations
Description: Any process involved in the maintenance of an internal steady state of ubiquitin monomers and free ubiquitin chains at the level of the cell by recycling ubiquitin from proteasome-bound ubiquitinated intermediates.
Identifier: GO:0010992
Parent terms: is a cellular homeostasis
Aspect: biological process
Evidence codes: IBA biological aspect of ancestor

Genes annotated directly (1):
- DOA1 (Doa1p): involved in, IBA
